Organism: Mus musculus
Source: UniBind robust binding sites (part 3 of 5)
Method: ChIP-seq peaks with a well-placed motif match, within 1000 bases of a transcription start site; from most of the collection's experiments

Genes with a site, most supported first, continued:
Eif3c, Gm25579, Cln3, Sgf29, 2510046G10Rik, Ypel3, ENSMUSG00000055323, Aldoa, Taok2, Kctd13, Sez6l2, Asphd1, Pagr1a, Pagr1b, Maz, AI467606, Mylpf, Tbc1d10b, Zfp553, Dctpp1, Sephs2, Gm44729, ENSMUSG00000108760, Zfp768, Zfp747,
Zfp688, Fbrs, Srcap, 1700008J07Rik, Bcl7c, Mir762, Fbxl19, Orai3, Setd1a, Zfp668, Gm21974, Vkorc1, Kat8, Prss36, Fus, Pycard, Gm45205, Zfp696, Rusf1, Rgs10, Tial1, Gm32816, Bag3, Inpp5f, Gm43580,
Sec23ip, Gm44672, Ate1, Nsmce4a, Tacc2, Plekha1, ENSMUSG00000086108, Acadsb, Ikzf5, Chst15, Gm10584, Lhpp, Eef1akmt2, Abraxas2, Uros, Bccip, Dhx32, Fank1, Ebf3, Glrx3, Stk32c, Lrrc27, Gm45328, Pwwp2b, Inpp5a,
Spef1l, Zfp511, Tubgcp2, Fuom, Sirt3, Psmd13, Pgghg, Sigirr, Rnh1, Hras, Lrrc56, Rassf7, Mir210, Phrf1, Tmem80, Deaf1, Taldo1, Gatd1, Slc25a22, Rplp2, Pnpla2, Cd151, Gm10575, Tspan4, Polr2l,
Ap2a2, Tollip, Brsk2, Dusp8, ENSMUSG00000109958, Ctsd, Ascl2, Cd81, R74862, Tssc4, Phlda2, Nap1l4, Tnfrsf22, Tnfrsf23, Nadsyn1, Dhcr7, Ppfia1, Fadd, Tpcn2, Insr, Zfp358, Mcoln1, Pnpla6, Stxbp2, Ctxn1,
Timm44, Gm7461, Gm6410, Shcbp1, Efnb2, ENSMUSG00000040467, Arglu1, Mir7654, Lig4, Tnfsf13b, Rab20, ENSMUSG00000096957, Naxd, Cars2, Ing1, Ankrd10, Mir7238, Arhgef7, Atp11a, Cul4a, Pcid2, Lamp1, Grtp1, ENSMUSG00000099338, Tfdp1,
Rasa3, Upf3a, Champ1, Fbxo25, Erich1, ENSMUSG00000074461, Cln8, Agpat5, Gm21769, Atp7b, Alg11, Nek5, Ckap2, Thsd1, Slc25a15, 1810012K16Rik, Mrps31, Gm45453, Smim19, Slc20a2, Polb, Kat6a, Gpat4, ENSMUSG00000103925, Golga7,
Gm45412, Plekha2, ENSMUSG00000110148, Tacc1, Nsd3, Plpp5, Lsm1, Bag4, Ash2l, Hgsnat, Erlin2, Adgra2, Brf2, Rab11fip1, Eif4ebp1, Rnf122, Wrn, Ppp2cb, Leprotl1, Saraf, Prag1, Gm35520, Lonrf1, Fgf20, Micu3,
Mir7666, Zdhhc2, Vps37a, Cnot7, Asah1, Lrp2bp, Ankrd37, Snx25, Gm15634, Cfap97, Acsl1, Cenpu, Casp3, Primpol, Irf2, Gm16675, Rwdd4a, Trappc11, Ing2, ENSMUSG00000074357, Aga, Sap30, Hmgb2, Galnt7, Hpf1,
Clcn3, ENSMUSG00000045746, Sh3rf1, Msmo1, Tmem192, Gm45242, Tma16, Psd3, Ints10, Lzts1, Zfp964, Zfp869, Zfp963, Zfp866, Lpar2, Ndufa13, Tssk6, Gatad2a, Sugp1, Mau2, Hapln4, Nr2c2ap, ENSMUSG00000079033, Slc25a42, Armc6,
Sugp2, Upf1, Crtc1, Klhl26, Rex1bd, Uba52, Kxd1, Fkbp8, Isyna1, Ssbp4, Gm45546, Pgpep1, Lsm4, ENSMUSG00000080058, Rab3a, Ifi30, ENSMUSG00000110575, Pik3r2, ENSMUSG00000100691, Mast3, Kcnn1, Myo9b, Haus8, Use1, Ocel1,
Nr2f6, Abhd8, Mrpl34, Dda1, Gtpbp3, Pgls, Colgalt1, Jak3, Zfp709, Zfp882, Zfp617, Tpm4, Rab8a, Gm16091, Cherp, Tmem38a, Smim7, Large1, Hmgxb4, Tom1, Gm45822, Hmox1, Mcm5, Rasd2, Nr3c2,
Prmt9, Tmem184c, Lsm6, Mmaa, ENSMUSG00000097174, Anapc10, Abce1, Usp38, Il15, Ndufb7, Tecr, Dnajb1, Pkn1, Ddx39a, Gm45778, Adgrl1, Prkaca, Misp3, Mir1199, Brme1, Cc2d1a, Mir27a, Mir24-2, Mir23a, Gm26532,
Mir3074-2, Zswim4, D8Ertd738e, Mri1, Nacc1, Rad23a, Calr, ENSMUSG00000087685, Farsa, Gcdh, Rnaseh2a, Prdx2, Thsd8, Junb, Hook2, Tnpo2, Vps35, Orc6, 4921524J17Rik, 1700051O22Rik, Gpt2, Dnaja2, Itfg1, Phkb, Lonp2,
Siah1a, ENSMUSG00000074178, Cbln1, Gm2694, Heatr3, ENSMUSG00000055968, Mir7071, Tent4b, Adcy7, Cyld, Gm45640, Gm6658, Aktip, Amfr, Nup93, Gm15889, Herpud1, Gm15890, Pllp, Ciapin1, Coq9, Polr2c, Katnb1, Kifc3, Usb1,
Zfp319, Csnk2a2, Ndrg4, Setd6, Cklf, Dync1li2, ENSMUSG00000110630, Terb1, Nae1, Ca7, Pdp2, Rrad, Gm33023, Phaf1, B3gnt9, Matcap1, ENSMUSG00000110611, Zdhhc1, Hsd11b2, Atp6v0d1, ENSMUSG00000104168, Ripor1, Ctcf, Carmil2, Gfod2,
Tsnaxip1, Ranbp10, Cenpt, Thap11, Pskh1, Dus2, Ddx28, Pla2g15, Tango6, Sntb2, Vps4a, Gm16208, Pdf, Cog8, Nip7, Nob1, Wwp2, Dhodh, Zfp821, Ap1g1, Phlpp2, Gm17344, Zfp612, Cmtr2, Fcsk,
Ddx19a, Ddx19b, Aars1, Exosc6, Glg1, Rfwd3, Fa2h, Wdr59, Znrf1, Bcar1, Cfdp1, Tmem170, Tmem231, Gabarapl2, Kars1, Terf2ip, Mon1b, Wwox, Maf, Cmc2, Cenpn, Atmin, Cmip, Plcg2, Mlycd,
Hsdl1, Klhl36, Usp10, ENSMUSG00000092329, 6430548M08Rik, A330074K22Rik, Mir7687, Clmb, Cox4i1, Emc8, Gm27021, Irf8, Mthfsd, Fbxo31, Map1lc3b, Klhdc4, ENSMUSG00000077421, Slc7a5, ENSMUSG00000074052, Zfpm1, Cyba, Snai3, Cdt1, Cbfa2t3, ENSMUSG00000110523,
Gm45894, Ankrd11, 2810013P06Rik, Rpl13, ENSMUSG00000064450, Chmp1a, Spata33, Vps9d1, Zfp276, Spire2, Tcf25, Def8, Afg3l1, Dbndd1, Ccsap, Abcb10, Taf5l, Pgbd5, Cog2, 2310022B05Rik, Fam89a, Fsaf1, Gnpat, Sprtn, Exoc8,
Egln1, Tsnax, Ntpcr, Coa6, Tarbp1, Irf2bp2, Gm45805, ENSMUSG00000110498, Gm26397, Tomm20, Itgb1, Gm32856, Dync2h1, Tmem123, Birc2, Cep126, Mtmr2, Cep57, Fam76b, Endod1, Panx1, Med17, Bkgd, Taf1d, Cep295,
Chordc1, Zfp558, Zfp26, Fbxl12os, Gm48069, Fbxl12, Shfl, Eif3g, S1pr2, Mrpl4, Fdx2, Gm49373, Tyk2, Cdc37, Pde4a, Keap1, Kri1, Cdkn2d, Qtrt1, Gm16853, Tmed1, Yipf2, Timm29, Smarca4, Ldlr,
ENSMUSG00000097155, Spc24, Kank2, Dock6, Rab3d, Zfp653, Gm16845, Gm49318, Acp5, Pigyl, Matcap2, Bbs9, Dpy19l1, Gm47772, Herpud2, Gm29642, Septin7, Eepd1, Snx19, ENSMUSG00000111109, St14, Prdm10, 4930517E14Rik, Nfrkb, Gm38346,
Gm31871, Ets1, St3gal4, 4930581F22Rik, Tirap, Srpra, Foxred1, Rpusd4, Sir2l1, Cdon, Chek1, Ei24, Pknox2, Tmem218, Msantd2, Siae, Spa17, Tbrg1, Hspa8, ENSMUSG00000086360, Sorl1, Sc5d, Arhgef12, Nectin1, Cbl,
Nlrx1, Hinfp, C2cd2l, H2ax, ENSMUSG00000105072, Gm48853, Hyou1, ENSMUSG00000111088, Cenatac, Bcl9l, Gm47205, Cxcr5, Gm47230, Ddx6, Arcn1, Kmt2a, ENSMUSG00000110773, Mpzl3, Gm48840, Cep164, Pcsk7, Rnf214, Sidt2, Pafah1b2, Zpr1,
Bud13, Usp28, Zw10, ENSMUSG00000105991, Pts, Gm47077, Dlat, Ppp2r1b, Arhgap20, Fdx1, Rdx, Npat, Atm, Acat1, Rab39a, Cib2, Idh3a, Skic8, Psma4, AY074887, Chrnb4, Ube2q2, Scaper, Gm7435, Rcn2,
Tspan3, Imp3, Sin3a, Neil1, Prmt2ip, Scamp5, Rpp25, Scamp2, Ulk3, Csk, Edc3, Clk3, Arid3b, Nptn, Adpgk, Bbs4, Hexa, Celf6, Parp6, Pkm, Kif23, Fem1b, Cln6, Pias1, ENSMUSG00000094201,
Map2k5, Aagab, Iqch, Smad3, Rpl4, Zwilch, Map2k1, Dis3l, Rab11a, Dennd4a, Parp16, Pdcd7, Spg21, Plekho2, Oaz2, Trip4, Snx1, Ciao2a, Herc1, Usp3, Lactb, Rora, Bnip2, Gm28731, Myo1e,
Rnf111, Sltm, Mindy2, Adam10, Polr2m, Zfp280d, Gm27253, Rfx7, 4930509E16Rik, Nedd4, Prtg, Gm44503, Dnaaf4, Ccpg1, Pierce2, Rab27a, Rsl24d1, Atosa, Myo5a, Gnb5, ENSMUSG00000111348, Mapk6, 4933433G15Rik, Tmod3, Lrrc1,
ENSMUSG00000099094, Elovl5, Cilk1, Ddx43, ENSMUSG00000090724, Mto1, Gm17324, Eef1a1, Cdc50a, 4930429F24Rik, Irak1bp1, Phip, Ttk, Bckdhb, Gm36278, Ibtk, ENSMUSG00000103715, Ube3d, Dop1a, Rwdd2a, Pgm3, Snx14, 9430037G07Rik, 9330159M07Rik, Gm26611,
Tmed3, Rasgrf1, Adamts7, Plod2, B430319G15Rik, Dipk2a, U2surp, Gm28424, Trpc1, Atr, 1700065D16Rik, Atp1b3, ENSMUSG00000056418, Rnf7, Spsb4, Pik3cb, Cep70, Gm38327, Dbr1, Nck1, Stag1, Pccb, Ppp2r3a, Cep63, Anapc13,
Rab6b, Cdv3, Uba5, Acad11, Dnajc13, Gm37563, Mrpl3, Nudt16, Aste1, Nek11, Wdr82, Ppm1m, Alas1, Gm33564, Poc1a, Dusp7, Abhd14b, Abhd14a, Pcbp4, Gm28959, Parp3, Rrp9, Tex264, Dcaf1, Manf,
ENSMUSG00000090207, Nprl2, Cyb561d2, Zmynd10, Rassf1, ENSMUSG00000102300, Tusc2, Ifrd2, Gm16343, Rbm6, Traip, Uba7, Inka1, Gmppb, Rnf123, Dag1, Rhoa, Tcta, Gpx1, Usp4, Usp19, Qrich1, Wdr6, Arih2, Slc25a20,
Prkar2a, Nckipsd, Slc26a6, Shisa5, ENSMUSG00000025646, Ccdc51, Tma7, Plxnb1, Nme6, ENSMUSG00000070282, Cdc25a, Map4, Dhx30, Smarcc1, Mir6236, Ptpn23, Nbeal2, Gm42470, Ccdc12, Lrrfip2, Mlh1, Epm2aip1, Pdcd6ip, Clasp2, Ubp1,
Glb1, Tmppe, Cnot10, Dync1li1, Cmtm7, Cmtm8, Gpd1l, Tgfbr2, Azi2, Cmc1, Gm17399, Golga4, Ctdspl, Gm2415, Gm16295, Plcd1, Acaa1a, Xylb, Exog, 4930516B21Rik, Wdr48, Gm2449, Gorasp1, Ttc21a, Csrnp1,
ENSMUSG00000111639, Eif1b, D830035M03Rik, Rpl14, Ulk4, ENSMUSG00000110863, Trak1, Sec22c, Ss18l2, Nktr, Zbtb47, ENSMUSG00000097820, Ccdc13, Snrk, Ano10, Abhd5, Tcaim, Zfp445, Exosc7, Zdhhc3, Tmem158, Limd1, Lztfl1, Usp27x, Gm14379,
Plp2, Praf2, Tfe3, Pim2, Slc35a2, Hdac6, Suv39h1, Wdr13, Rbm3, Rbm3os, Tbc1d25, B630019K06Rik, Dynlt3, Mid1ip1, Med14, Gm14634, AA414768, Usp9x, Ddx3x, Fundc1, Slc9a7, Jade3, Ndufb11, Rbm10, Uba1,
Usp11, Wdr44, Dock11, Akap17b, Slc25a5, Steep1, Ube2a, Nkrf, Septin6, Upf3b, Zbtb33, Lamp2, Cul4b, C1galt1c1, Thoc2, Zdhhc9, Aifm1, Slc25a14, Enox2, Stk26, Phf6, Slc9a6, Atp11c, Tmem185a, Mtmr1,
Hmgb3, Vma21, Haus7, Bcap31, Abcd1, Pdzd4, Renbp, Irak1, Mir718, Mir5132, Mecp2, Emd, Tafazzin, Dnase1l1, Atp6ap1, Gdi1, Fam50a, ENSMUSG00000015290, Gab3, F8, Fundc2, Mtcp1, Brcc3, Cmc4, Tbl1x,
Prkx, Gk, Pola1, Pdk3, Eif2s3x, Fam90a1b, Apoo, Amer1, Yipf6, Pja1, Pdzd11, Kif4, Snx12, Zmym3, Rps4x, Phka1, Abcb7, Atrx, Atp7a, Taf9b, Diaph2, Cstf2, Cenpi, Zmat1, Morf4l2,
BC065397, Slc25a53, Fam199x, Acsl4, Tsr2, Huwe1, Kdm5c, Klf8, Ubqln2, Mbtps2, Rps6ka3, Bclaf3, Sh3kbp1, Pdha1, Reps2, Rbbp7, Txlng, Syap1, Ap1s2, Piga, Fancb, Mospd2, Prps2, Arhgap6, Hccs,
Gm15246, Tcea1, ENSMUSG00000102706, ENSMUSG00000088916, Snhg6, Cops5, Prex2, Slco5a1, Ncoa2, Gm5523, 4930444P10Rik, Rpl7, Tmem70, Mcm3, Paqr8, 6720483E21Rik, Efhc1, Gm28287, Gm7094, ENSMUSG00000099343, Ppp1r14bl, B3gat2, Sdhaf4, ENSMUSG00000102495, Phf3,
Prim2, 1700001G17Rik, Rab23, Bend6, Dst, Fam168b, Hs6st1, Neurl3, Kansl3, Lman2l, Cnnm4, Sema4c, ENSMUSG00000087589, Gm33533, Zap70, Inpp4a, ENSMUSG00000102231, Unc50, Coa5, ENSMUSG00000102650, Tsga10, Gm26805, Lipt1, Rev1, Gm37707,
Chst10, Npas2, Rpl31, Cnot11, Rnf149, ENSMUSG00000102985, Il1r1, Il18r1, Slc9a2, Slc67a2, ENSMUSG00000097063, Gpr45, Fhl2, Nck2, Uxs1, Bivm, Wdr75, Dnah7c, ENSMUSG00000101702, Gm17767, Myo1b, Stat4, Nab1, Nemp2, Osgepl1,
Hecw2, Gtf3c3, Sf3b1, Coq10b, ENSMUSG00000103030, Hspd1, Hspe1, Boll, Satb2, Clk1, Tmem237, ENSMUSG00000097573, Mpp4, Bmpr2, Wdr12, Raph1, Pard3b, Nrp2, Eef1b2, Ndufs1, ENSMUSG00000098850, 1700039I01Rik, Zdbf2, ENSMUSG00000087561, ENSMUSG00000092705,
Fastkd2, Mdh1b, Ccnyl1, 2810408I11Rik, ENSMUSG00000102140, Map2, Kansl1l, Ikzf2, Bard1, Atic, Fn1, Apol7d, Mreg, ENSMUSG00000094655, ENSMUSG00000094050, Tmem169, Pecr, Smarcal1, Rpl37a, Tns1, Rufy4, Aamp, Gm29358, Cnot9, Usp37,
Rnf25, Stk36, Cyp27a1, Prkag3, Mir375, Cnppd1, Retreg2, Ankzf1, Atg9a, Asic4, Obsl1, Slc4a3, Rnf228, Serpine2, Fam124b, Cul3, Gm6189, Gm38062, ENSMUSG00000102721, Mff, ENSMUSG00000097564, ENSMUSG00000113880, Dner, Mir5126, Sp100,
Gm17017, Mir8096, Gm28884, Gpr55, Gm28100, Spata3, 2810459M11Rik, Armc9, ENSMUSG00000087538, B3gnt7, Gm28626, Nppc, Dis3l2, Alppl2, Ecel1, Gigyf2, Dgkd, Ugt1a10, Dnajb3, Gbx2, LOC102637806, Cops8, Mlph, Scly, Erfe,
Ilkap, Ift54, Hdac4, Otos, Kif1a, Mterf4, Gm28535, Farp2, Stk25, Gm28536, Bok, Pdcd1, Fam174a, Macir, Pam, Rnf152, Gm17634, Relch, Pign, Tnfrsf11a, Gm20753, Vps4b, Clasp1, Rnu4atac, ENSMUSG00000107722,
Gm27184, Tmem185b, Tmem177, Ccdc93, Ddx18, Lypd1, Nckap5, Gm37772, Rab3gap1, Gm38026, Dars1, Cd55, ENSMUSG00000085526, Yod1, Fcmr, Mapkapk2, Dyrk3, Ikbke, Gm37954, Srgap2, Fam72a, Ctse, Slc41a1, Rab29, Nucks1,
Slc45a3, Gm29103, Elk4, Slc60a1, Klhdc8a, Plekha6, Snrpe, Zbed6, Zc3h11a, Lax1, Atp2b4, Optc, Gm38140, Ppfia4, Rabif, Kdm5b, Syt2, Shisa4, Nav1, Phlda3, Lad1, Kif21b, Gm15850, Inava, Gm26781,
Nr5a2, Gm4258, Ptprc, Lhx9, Dennd1b, Gm37045, Zbtb41, Aspm, Tpr, Odr4, Ivns1abp, ENSMUSG00000100954, Niban1, 1700025G04Rik, Tsen15, Colgalt2, Smg7, Lamc2, ENSMUSG00000079138, Lamc1, Npl, Rgs8, Rnasel, C230024C17Rik, Gm28512,
Ier5, Mr1, Stx6, Xpr1, Lhx4, Fam163a, Tdrd5, ENSMUSG00000103705, Axdnd1, Fam20b, Ralgps2, ENSMUSG00000101905, Cop1, Cacybp, 4933417C20Rik, Gm37634, Cenpl, Dars2, Klhl20, Tnfsf4, Fasl, Dnm3, Vamp4, Prrc2c, Gm37644,
Kifap3, Mettl18, Firrm, Slc19a2, Atp1b1, Xcl1, 1700029M03Rik, 4930568G15Rik, Tiprl, Mpc2, Dcaf6, Mpzl1, Gm16565, Gm37856, Gm37469, Gm7626, Tada1, ENSMUSG00000103400, ENSMUSG00000102548, Gm37982, Tmco1, ENSMUSG00000088246, Aldh9a1, Mgst3, Rxrg,
Lmx1a, Hsd17b7, 3110045C21Rik, Uap1, Gm37748, Uhmk1, 4930500M09Rik, Nos1ap, Olfml2b, Atf6, Dusp12, Gm26620, ENSMUSG00000099119, Pcp4l1, Adamts4, Ppox, F11r, Alyref2, ENSMUSG00000091993, ENSMUSG00000094668, Ly9, Cd48, ENSMUSG00000103083, Slamf1, Slamf6,
Ncstn, Copa, Kcnj10, Igsf9, Cfap45, Ifi206, Ifi214, Ifi213, Ifi209, Mndal, Ifi203, Or10aa1, Kmo, Opn3, Chml, Sdccag8, Cep170, Zbtb18, Gm26801, Adss2, Hnrnpu, Drc8, Smyd3, Tfb2m, Cnst,
Ahctf1, ENSMUSG00000073486, Cdc42bpa, Psen2, Gm31728, Mir6904, Mixl1, Gm18036, Tmem63a, Cnih3, Enah, Srp9, Trp53bp2, ENSMUSG00000073482, Susd4, Rab3gap2, Iars2, Gm37785, Bpnt1, Eprs1, ENSMUSG00000097261, Tgfb2, Gm29491, Spata17, Gpatch2,
Kctd3, Ptpn14, Prox1, Prox1os, Rps6kc1, Angel2, Vash2, Flvcr1, ENSMUSG00000097845, Batf3, Atf3, Ppp2r5a, Lpgat1, 1700034H15Rik, Rcor3, A730013G03Rik, Syt14, Utp25, Irf6, Hsd11b1, G0s2, Gm37942, 4930503O07Rik, Plxna2, Cd46,
ENSMUSG00000099208, Plekhg1, Syne1, Ipcef1, Nup43, Lats1, Katna1, B430219N15Rik, Gm30906, Ust, Epm2a, Plagl1, Ltv1, Hivep2, ENSMUSG00000019865, Vta1, Cited2, Heca, Ccdc28a, ENSMUSG00000096977, Nhsl1, Hebp2, Arfgef3, Gm32926, Perp,
Ifngr1, Slc35d3, Pex7, Map3k5, Mtfr2, Pde7b, Ahi1, ENSMUSG00000111227, Gm48189, Myb, ENSMUSG00000044268, H60b, ENSMUSG00000097705, ENSMUSG00000097352, ENSMUSG00000097012, Tbpl1, LOC139637970, Med23, Akap7, L3mbtl3, ENSMUSG00000111950, Arhgap18, Ptprk, Themis, Trmt11,
Hddc2, Zup1, Rwdd1, Gm48045, Nt5dc1, Hdac2, ENSMUSG00000046463, Marcks, Rev3l, Traf3ip2os1, Slc60a2a, Gm31992, ENSMUSG00000065870, Snord3a, Cdk19, ENSMUSG00000038491, Mical1, Cd164, ENSMUSG00000090708, Foxo3, ENSMUSG00000086434, Gm48671, 9030612E09Rik, 1700027J07Rik, 4933404K13Rik,
Qrsl1, Rtn4ip1, Atg5, Gm48065, Dcbld1, Gopc, Gm47580, Nus1, Gm47644, Asf1a, Fam184a, Man1a, Gm16998, Serinc1, Gcc2, Ranbp2, Ccdc138, Sh3rf3, Septin10, Sowahc, P4ha1, Mcu, ENSMUSG00000071280, Micu1, Anapc16,
Ascc1, Gm36750, Sgpl1, Prf1, Pald1, Nodal, Eif4ebp2, Lrrc20, D830039M14Rik, Npffr1, Ppa1, Sar1a, ENSMUSG00000112581, Macroh2a2, Tspan15, Hk1, Hk1os, Supv3l1, 4930507D05Rik, Srgn, Kifbp, ENSMUSG00000105203, Dna2, Hnrnph3, Pbld2,
Ctnna3, 1110002J07Rik, Gm26576, Gm31763, Reep3, Gm32255, Zfp365, Cabcoco1, Ank3, Fam13c, Zwint, Specc1l, Gm46234, Adora2a, Lrrc75b, Ggt5, ENSMUSG00000055872, Cabin1, Ddt, Mif, Gm867, Mcm3ap, Ybey, ENSMUSG00000112612, Adarb1,
Sumo3, Gm49325, Ube2g2, Cfap410, Pfkl, Aire, Cstb, Syde1, ENSMUSG00000112021, 2610008E11Rik, Madcam1, Tpgs1, Bsg, Gm25794, Polrmt, Rnf126, Gm48495, Plppr3, Med16, ENSMUSG00000095023, Arid3a, Tmem259, ENSMUSG00000095615, Gpx4, Stk11,
Cbarp, Atp5f1d, Midn, Cirbp, Efna2, Pwwp3a, Dazap1, Rps15, Pcsk4, Reep6, Adamtsl5, Plk5, Gm15124, Gm15123, Tcf3, ENSMUSG00000104429, Btbd2, Mob3a, Izumo4, Timm13, Gng7, Diras1, Gm16099, Sgta, Map2k2,
Zbtb7a, Snord37, Dapk3, ENSMUSG00000053603, Atcay, Matk, Apba3, Mrpl54, Pip5k1c, ENSMUSG00000090230, Cactin, Tektip1, Dohh, Celf5, Ncln, S1pr4, Gna15, Gm47697, Tle5, Tle6, BC025920, Gm10778, Zfp873, Zfp938, Gm4924,
Uqcc6, Tdg, Nfyb, 1700028I16Rik, Txnrd1, Slc41a2, Aldh1l2, Appl2, 1500009L16Rik, 4930463O16Rik, Ckap4, Polr3b, ENSMUSG00000097309, Ric8b, Fhl4, Tmem263, Mterf2, Rtcb, Fbxo7, ENSMUSG00000097692, 1810014B01Rik, Ttc41, ENSMUSG00000054027, Ascl1, Igf1,
Dram1, Gnptab, Sycp3, Arl1, Gm4925, Gas2l3, Scyl2, 1500026H17Rik, Actr6, Gm47591, Slc25a3, Tmpo, Nedd1, Cfap54, Mir1931, Ntn4, Metap2, ENSMUSG00000087798, Fgd6, Vezt, Gm49628, Cep83, Cep83os, Nudt4, Gm33377,
Gm33543, ENSMUSG00000096486, Btg1, Poc1b, Dusp6, ENSMUSG00000112082, Gm34983, Cep290, Tmtc3, Rlig1, Tmtc2, Gm15663, Ccdc59, Mettl25, Syt1, Nav3, E2f7, Csrp2, Zdhhc17, Gm48851, ENSMUSG00000111968, Bbs10, Phlda1, Glipr1, Trhde,
ENSMUSG00000084865, Rab21, ENSMUSG00000112301, Lgr5, Gm31593, Frs2, Yeats4, Gm48772, Nup107, ENSMUSG00000112458, ENSMUSG00000112711, Ifng, Gm49751, Gm4065, Gm33677, Helb, Irak3, Tmbim4, Tbc1d30, Gm35696, Tbk1, Xpot, D930020B18Rik, Srgap1, Rxylt1,
Avpr1a, Ppm1h, Mir8104, ENSMUSG00000112417, Gm36208, Mirlet7i, ENSMUSG00000112237, Slc16a7, Gm47862, Ctdsp2, Os9, B4galnt1, Slc26a10, Arhgef25, Dtx3, F420014N23Rik, Kif5a, Ddit3, ENSMUSG00000092384, LOC139637967, Mars1, Arhgap9, Gm47200, Gli1, Coxfa4l2,
Shmt2, Stat6, Gm16229, Nab2, Zbtb39, Rbms2, Spryd4, Il23a, Gm23241, Cnpy2, ENSMUSG00000088393, Nabp2, Smarcc2, Mir8105, Myl6, Rpl41, Rps26, Gm26876, Dgka, Gdf11, Cd63, Bloc1s1, Gm18755, Drg1, Patz1,
Pik3ip1, Gm12592, Morc2a, Tug1, Slc35e4, Mtfp1, Sf3a1, Ccdc157, Tbc1d10a, Osm, Lif, Hormad2, Mtmr3, Ascc2, Nipsnap1, Nefh, Rasl10a, Emid1, Dbnl, Pold2, Ddx56, Ppia, Ccm2, Gm24000, Nacad,
Tbrg4, Tns3, Hus1, Gm11992, Sun3, Upp1, Zpbp, Gm11998, Ikzf1, Grb10, Plek, C1d, Rab1a, Lgalsl, Gm12037, Ehbp1, Tmem17, Fam161a, ENSMUSG00000085665, Sanbr, Rel, Papolg, ENSMUSG00000084769, ENSMUSG00000055010, ENSMUSG00000085167,
Gm12066, ENSMUSG00000032985, Pnpt1, Ppp4r3b, ENSMUSG00000086725, Prorsd1, ENSMUSG00000085165, Eml6, Acyp2, Asb3, Gpr75, Erlec1, Stc2, Bod1, ENSMUSG00000085772, Nsg2, Il9r, Snrnp25, Mpg, Nprl3, Efcab9, Fgf18, Ranbp17, Spdl1, Pank3,
Gm12148, Ccnjl, ENSMUSG00000082750, Clint1, Adam19, Nipal4, Cyfip2, Itk, Garin3, Med7, Rack1, Gm25296, Trim41, Trim7, Gm16170, Irgm1, Or2v1, Cnot6, ENSMUSG00000092894, Tbc1d9b, Mrnip, Maml1, Canx, Adamts2, ENSMUSG00000085564,
Zfp354c, Grm6, Zfp354b, Hnrnpab, Nhp2, Rmnd5b, N4bp3, D930048N14Rik, Trappc2b, Sar1b, Jade2, Gm39822, Ube2b, Gm12204, Ppp2ca, ENSMUSG00000093006, Skp1, Tcf7, 9530068E07Rik, Fstl4, Shroom1, Gm74490, Septin8, Kif3a, A430108G06Rik,
Gm17334, Carinh, Slc22a5, P4ha2, Gm24198, Hint1, Anxa6, Larp1, Gm12247, Cnot8, Gemin5, Mrpl22, Sh3bp5l, Zfp672, Gm12258, 2810021J22Rik, Zfp39, ENSMUSG00000086063, H2bc27, Obscn, Arf1, Zfp867, Pld6, Mir6921, Srebf1,
Llgl1, Flii, Shmt1, Map2k3, Map2k3os, Tnfrsf13b, Usp22, Aldh3a2, Grap, Ulk2, Zswim7, Ttc19, Ncor1, Pigl, Cenpv, Ubb, ENSMUSG00000087120, Lrrc75a, Mmgt2, Gm10428, Zfp286, Map2k4, Shisa6, Adprm, Sco1,
ENSMUSG00000087058, Pik3r6, Myh10, Ndel1, Rpl26, Slc25a35, Ctc1, Tmem107, Chd3, Kdm6bos, Wrap53, Atp1b2, Mpdu1, Mir1934, Senp3, Tnfsf13os, Polr2a, Plscr3, Kctd11, Mir6924, Gps2, Eif5a, Ybx2, Slc2a4, Ctdnep1,
Elp5, ENSMUSG00000105100, Gabarap, Phf23, Dvl2, Acadvl, Slc16a13, Bacc1, Gm21988, Rnasek, Pelp1, Arrb2, Med11, Pld2, ENSMUSG00000072768, Mink1, Slc25a11, Rnf167, Pfn1, Camta2, Kif1c, Inca1, Zfp3, Scimp, Rabep1,
Rpl23a-ps2, Dhx33, Derl2, Mis12, Wscd1, Med31, 4930563E22Rik, Xaf1, Fbxo39, Smtnl2, Zzef1, Cyb5d2, ENSMUSG00000105756, Atp2a3, Camkk1, 4732414G09Rik, Ncbp3, Haspin, Tax1bp3, Emc6, Ctns, Shpk, Rap1gap2, Cluh, Mnt,
Tsr1, Sgsm2, Hic1, Ovca2, ENSMUSG00000106179, Mir22, Rilp, Slc43a2, Inpp5k, ENSMUSG00000087059, Rph3al, Liat1, Vps53, Tlcd3a, Glod4, Mrm3, Cpd, Blmh, Ankrd13b, Abhd15, Gm10392, Taok1, Dhrs13, Dhrs13os, Traf4,
Nek8, Spag5, Tmem97, Lyrm9, Nos2, Lgals9, Nf1, ENSMUSG00000084969, Mir193a, ENSMUSG00000086474, Adap2, Rhot1, Rhbdl3, Psmd11, Cdk5r1, Cct6b, Zfp830, Lig3, Gm11423, Rad51d, Fndc8, Slfn5, ENSMUSG00000082726, Slfn9, Slfn8,
Slfn10, Slfn2, Slfn1, AA465934, Pex12, Ccl3, Ccl4, Ddx52, Dusp14, Mrm1, Myo19, Pigw, Chct1, Brip1, Brip1os, ENSMUSG00000088091, Rnft1, Dhx40, Ypel2, Gdpd1, Gm11479, Ska2, Prr11, Trim37, Gm11491,
Ppm1e, ENSMUSG00000096205, ENSMUSG00000098943, ENSMUSG00000105025, ENSMUSG00000099291, ENSMUSG00000104856, ENSMUSG00000098641, ENSMUSG00000104896, ENSMUSG00000098925, ENSMUSG00000105115, Mtmr4, Supt4a, ENSMUSG00000084796, Mir142b, Tspoap1, Srsf1, Gm11508, Vezf1, ENSMUSG00000018378, Mrps23, Msi2, C030037D09Rik, Coil, Pctp, B230206L02Rik,
Tob1, Abcc3, Rsad1, Lrrc59, Mrpl27, Eme1, Cdc34b, Ppp1r9b, Itga3, Slc35b1, Gm29477, Phospho1, B4galnt2, Ube2z, ENSMUSG00000099107, ENSMUSG00000099133, Hoxb9, Hoxb6, Skap1, ENSMUSG00000075586, Snx11, Cbx1, Cdk5rap3, D030028A08Rik, Sp6,
Mrpl10, Lrrc46, Osbpl7, Gm11574, Mrpl45, Arhgap23, Srcin1, ENSMUSG00000085586, ENSMUSG00000093004, Cisd3, Pcgf2, B230217C12Rik, Fbxo47, Gm11630, Plxdc1, Arl5c, Rpl19, Fbxl20, Ppp1r1b, Erbb2, Mien1, Gm12352, Thra, Nr1d1, Msl1,
Wipf2, Cdc6, Gjd3, Top2a, Smarce1, Krt10, Krtap4-25, P3h4, Acly, Odad4, Kcnh4, Ghdc, Cavin1, Atp6v0a1, Coasy, Mlx, Retreg3, Tubg1, Vps25, Wnk4, Becn1, Aarsd1, Tmem106a, ENSMUSG00000065820, ENSMUSG00000064702,
ENSMUSG00000065251, ENSMUSG00000065944, ENSMUSG00000084200, Hdac5, Mir8101, Hrob, Rundc3a, Slc25a39, Grn, Gpatch8, Adam11, Kif18b, C1ql1, Dcakd, Nmt1, Plcd3, Acbd4, Hexim2, Fmnl1, Spata32, Gosr2, C130046K22Rik, Nsf, Mapt, Cdc27,
Myl4, Itgb3, Mrc2, LOC115487808, Ace, Taco1, ENSMUSG00000085255, Map3k3, Limd2, ENSMUSG00000075480, Ftsj3, Psmc5, Prr29, Ern1, Ddx5, Bptf, Gm11714, Pitpnc1, Helz, ENSMUSG00000059706, ENSMUSG00000087184, Prkca, Axin2, Fam20a, Sox9,
ENSMUSG00000087259, Slc39a11, Mtnap1, ENSMUSG00000085844, Ttyh2, Btbd17, Gprc5c, Cd300lb, Nherf1, Ush1g, Otop2, Cdr2l, ENSMUSG00000085072, Kctd2, Atp5pd, Slc16a5, Armc7, Nt5c, Gm25364, Llgl2, Recql5, Sap30bp, Fbf1, Evpl, Galr2,
Foxj1, Sphk1, Sphkos, Ube2o, Prcd, Mxra7, Mgat5b, Gm11729, Gm34418, Tnrc6c, Tmc8, Gm11724, 6030468B19Rik, Tmem235, ENSMUSG00000085434, Socs3, Cyth1, Usp36, Cep295nl, Timp2, Lgals3bp, Cant1, C1qtnf1, Sgsh, Slc26a11,
Mir1932, Slc38a10, ENSMUSG00000085636, ENSMUSG00000043993, Bahcc1, Faap100, Mrpl12, P4hb, Arhgdia, ENSMUSG00000102881, Pycr1, Myadml2, Myadml2os, ENSMUSG00000053613, Notum, Rac3, Dcxr, Dus1l, Fasn, Ccdc57, Cd7, Fn3k, Tbcd, Itsn2, Gm3625,
Pfn4, Fam228b, Atad2b, ENSMUSG00000112694, Rhob, 5033421B08Rik, Pum2, Sdc1, ENSMUSG00000096940, Rdh14, Rad51ap2, Mycn, Ddx1, ENSMUSG00000097580, Gm48584, Ntsr2, E2f6, Rock2, Atp6v1c2, Nol10, ENSMUSG00000114024, ENSMUSG00000113093, Gm21863, Gm21989, ENSMUSG00000116627,
Ywhaq, Gm4419, ENSMUSG00000112975, Taf1b, Grhl1, Mboat2, 2900060N12Rik, Kidins220, ENSMUSG00000113774, Gm47705, Rsad2, Rps7, Trappc12, Eipr1, Pxdn, Sntg2, Slc26a4, Dus4l, Cog5, Sypl1, 4933406C10Rik, Gm24922, Polr1f, Hdac9, Ahr,
Gm48236, Bzw2, Ankmy2, Etv1, ENSMUSG00000112795, Nrcam, Ap4s1, Hectd1, ENSMUSG00000064663, 1700031P21Rik, ENSMUSG00000064489, Egln3, Gm10465, Eapp, ENSMUSG00000096349, Snx6, Cfl2, ENSMUSG00000113209, Baz1a, Psma6, Insm2, Mipol1, Prps1l3, Foxa1, Gemin2,
Trappc6b, Mia2, Gm24233, Prpf39, Mis18bp1, ENSMUSG00000077270, Rps29, ENSMUSG00000099021, ENSMUSG00000105788, ENSMUSG00000106279, Klhdc1, L2hgdh, Dmac2l, Nin, Pygl, F730035M05Rik, Trim9, ENSMUSG00000112945, Frmd6, ENSMUSG00000113900, Psma3, Timm9, 2700049A03Rik, Dact1, Lrrc9,
4930447C04Rik, Six6, Six1, Six4, Cdc50b, Prkch, Gm8075, Syt16, Kcnh5, Zbtb25, Hspa2, 4930426I24Rik, Sptb, Max, Pals1, Plek2, Tmem229b, Plekhh1, Arg2, Gm5654, ENSMUSG00000097729, Actn1, Gm47766, Gm30025, Erh,
Slc39a9, Smoc1, Med6, Pcnx1, Gm48242, Dpf3, Gm3791, Riox1, Acot1, Acot4, ENSMUSG00000113475, Dnal1, Pnma1, ENSMUSG00000113052, Fam161b, Coq6, Aldh6a1, Lin52, Abcd4, Rps6kl1, Gm46369, Acyp1, Zc2hc1c, Nek9, Jdp2,
Gm47863, ENSMUSG00000113249, Batf, Tgfb3, Gm48008, Ift43, Gpatch2l, Vash1, Irf2bpl, Ahsa1, Vipas39, ENSMUSG00000106561, Adck1, Gm5655, Tshr, Cep128, ENSMUSG00000086689, ENSMUSG00000077096, Galc, Gm47439, Gm40893, Spata7, Ptpn21, Ttc8, 1700064M15Rik,
Efcab11, Tdp1, Rps6ka5, Gpr68, Ccdc88c, Cpsf2, Ndufb1, Lgmn, Ubr7, Gm20604, Gon7, Gm28051, Btbd7, Unc79, Asb2, Otub2, Ddx24, Ifi27, Ifi27l2a, Dicer1, Gm47648, Atg2b, Gskip, Gm16084, Gm2800,
Ccnk, Setd3, Ccdc85c, Hhipl1, ENSMUSG00000097847, Evl, Gm16596, Yy1, Gm34220, Mir345, Wars1, Wdr25, Gm34785, Gm19605, Mok, 4921507G05Rik, Zfp839, ENSMUSG00000091498, Gm48405, Tecpr2, Cinp, Amn, ENSMUSG00000097081, Eif5, Trmt61a,
Coa8, Bag5, Klc1, Zfyve21, Xrcc3, Kif26a, ENSMUSG00000103898, Cdca4, Gpr132, Gm47474, ENSMUSG00000113830, ENSMUSG00000097476, Btbd6, Tex22, Mta1, Crip2, Crip1, Tmem121, Zfp386, Dync2i1, Esyt2, Gm48079, Ptprn2, Sp4, 2810429I04Rik,
Gdi2, Tasor2, Net1, ENSMUSG00000053499, Gm35413, Klf6, Larp4b, Dip2c, Chrm3, Mtr, Lgals8, ENSMUSG00000084734, Gpr137b, Gng4, Psma2, Mrpl32, AW209491, Mplkip, Sugct, Cdk13, Vps41, Zkscan3, Zscan26, Nkapl, H3c10,
H2ac14-ps, ENSMUSG00000105238, H2bc14, H2ac15, H2bc15, ENSMUSG00000105580, H3c11, H2bc22, H2ac22, ENSMUSG00000106281, H2bc11, H2ac11, ENSMUSG00000105433, 4930557F10Rik, 4930586N03Rik, C230035I16Rik, ENSMUSG00000104750, H2bc9, H3c4, H4c4, H2bc6, ENSMUSG00000080741, H2bc4, H2ac6, ENSMUSG00000104997,
H4c3, Hfe, H2bc3, H2ac5-ps, H2ac4, H3c2, H4c2, ENSMUSG00000075029, H4c1, H1f1, Carmil1, Cmah, ENSMUSG00000084788, Gmnn, Acot13, Tdp2, D130043K22Rik, ENSMUSG00000113216, Sox4, Cdkal1, Mboat1, Uqcrfs1, Dusp22, Hus1b, 1700018A04Rik

Transcription factor: Tfap4 (transcription factor AP4)
